gene expression (GO:0010467)
Homo sapiens, miEAA, GO Annotations indirect mature

microRNAs (277):
hsa-let-7b-5p, hsa-miR-1-3p, hsa-miR-100-3p, hsa-miR-106a-3p, hsa-miR-1225-5p, hsa-miR-1229-3p, hsa-miR-1229-5p, hsa-miR-1238-5p, hsa-miR-1253, hsa-miR-125b-5p, hsa-miR-1261, hsa-miR-127-3p, hsa-miR-1275, hsa-miR-1276, hsa-miR-1277-5p, hsa-miR-1285-3p, hsa-miR-1285-5p, hsa-miR-1290, hsa-miR-1293, hsa-miR-1305, hsa-miR-134-5p, hsa-miR-136-5p, hsa-miR-143-5p, hsa-miR-144-3p, hsa-miR-145-5p,
hsa-miR-146a-3p, hsa-miR-148a-3p, hsa-miR-148b-3p, hsa-miR-152-3p, hsa-miR-155-5p, hsa-miR-15a-5p, hsa-miR-15b-5p, hsa-miR-16-5p, hsa-miR-181a-5p, hsa-miR-181b-5p, hsa-miR-181c-5p, hsa-miR-181d-5p, hsa-miR-182-3p, hsa-miR-190a-3p, hsa-miR-193b-3p, hsa-miR-195-5p, hsa-miR-208a-3p, hsa-miR-208b-3p, hsa-miR-20a-3p, hsa-miR-214-3p, hsa-miR-221-3p, hsa-miR-221-5p, hsa-miR-23a-3p, hsa-miR-27b-5p, hsa-miR-28-5p,
hsa-miR-299-3p, hsa-miR-299-5p, hsa-miR-29b-2-5p, hsa-miR-3064-3p, hsa-miR-30a-5p, hsa-miR-3121-5p, hsa-miR-3139, hsa-miR-3156-5p, hsa-miR-3167, hsa-miR-3173-3p, hsa-miR-3190-5p, hsa-miR-3191-5p, hsa-miR-320a-3p, hsa-miR-320b, hsa-miR-326, hsa-miR-329-3p, hsa-miR-330-3p, hsa-miR-330-5p, hsa-miR-335-5p, hsa-miR-33a-3p, hsa-miR-33a-5p, hsa-miR-33b-5p, hsa-miR-340-3p, hsa-miR-34a-3p, hsa-miR-34a-5p,
hsa-miR-3529-3p, hsa-miR-3619-5p, hsa-miR-362-3p, hsa-miR-363-5p, hsa-miR-3658, hsa-miR-3675-3p, hsa-miR-3679-3p, hsa-miR-3680-3p, hsa-miR-3681-5p, hsa-miR-369-3p, hsa-miR-371a-5p, hsa-miR-371b-5p, hsa-miR-372-5p, hsa-miR-373-5p, hsa-miR-374a-5p, hsa-miR-374b-5p, hsa-miR-375-3p, hsa-miR-378a-3p, hsa-miR-379-3p, hsa-miR-380-3p, hsa-miR-382-5p, hsa-miR-3909, hsa-miR-3921, hsa-miR-3924, hsa-miR-3926,
hsa-miR-3938, hsa-miR-3940-5p, hsa-miR-3941, hsa-miR-3974, hsa-miR-3978, hsa-miR-409-3p, hsa-miR-410-3p, hsa-miR-411-3p, hsa-miR-423-3p, hsa-miR-424-5p, hsa-miR-4251, hsa-miR-4252, hsa-miR-4264, hsa-miR-4299, hsa-miR-4329, hsa-miR-433-5p, hsa-miR-4428, hsa-miR-4432, hsa-miR-4433a-3p, hsa-miR-4434, hsa-miR-4447, hsa-miR-4453, hsa-miR-4456, hsa-miR-4472, hsa-miR-4477b,
hsa-miR-4481, hsa-miR-4483, hsa-miR-4495, hsa-miR-4499, hsa-miR-4502, hsa-miR-4507, hsa-miR-450b-5p, hsa-miR-4516, hsa-miR-4525, hsa-miR-4531, hsa-miR-4535, hsa-miR-4538, hsa-miR-4653-5p, hsa-miR-4659a-3p, hsa-miR-4659b-3p, hsa-miR-4665-5p, hsa-miR-4683, hsa-miR-4684-5p, hsa-miR-4698, hsa-miR-4700-3p, hsa-miR-4712-3p, hsa-miR-4715-3p, hsa-miR-4723-5p, hsa-miR-4738-3p, hsa-miR-4739,
hsa-miR-4745-5p, hsa-miR-4758-5p, hsa-miR-4766-5p, hsa-miR-4768-3p, hsa-miR-4773, hsa-miR-4776-5p, hsa-miR-4778-3p, hsa-miR-4786-5p, hsa-miR-4789-3p, hsa-miR-4789-5p, hsa-miR-4793-3p, hsa-miR-4793-5p, hsa-miR-4794, hsa-miR-4797-3p, hsa-miR-484, hsa-miR-487a-5p, hsa-miR-487b-5p, hsa-miR-495-5p, hsa-miR-497-5p, hsa-miR-499a-5p, hsa-miR-5004-3p, hsa-miR-5010-5p, hsa-miR-5011-5p, hsa-miR-503-3p, hsa-miR-507,
hsa-miR-508-5p, hsa-miR-518c-5p, hsa-miR-5191, hsa-miR-5197-3p, hsa-miR-539-5p, hsa-miR-541-3p, hsa-miR-542-3p, hsa-miR-548ag, hsa-miR-548ai, hsa-miR-548ba, hsa-miR-548c-3p, hsa-miR-548q, hsa-miR-548s, hsa-miR-557, hsa-miR-567, hsa-miR-5682, hsa-miR-5692a, hsa-miR-5692b, hsa-miR-5692c, hsa-miR-5693, hsa-miR-5698, hsa-miR-570-5p, hsa-miR-5703, hsa-miR-585-5p, hsa-miR-603,
hsa-miR-6079, hsa-miR-6080, hsa-miR-6081, hsa-miR-6083, hsa-miR-616-5p, hsa-miR-6165, hsa-miR-625-5p, hsa-miR-629-5p, hsa-miR-6502-3p, hsa-miR-6512-3p, hsa-miR-652-3p, hsa-miR-654-5p, hsa-miR-659-3p, hsa-miR-664a-5p, hsa-miR-671-5p, hsa-miR-6716-3p, hsa-miR-6720-5p, hsa-miR-6745, hsa-miR-6748-5p, hsa-miR-6756-5p, hsa-miR-6759-5p, hsa-miR-6761-5p, hsa-miR-6764-3p, hsa-miR-6766-5p, hsa-miR-6769a-5p,
hsa-miR-6769b-5p, hsa-miR-6770-5p, hsa-miR-6771-3p, hsa-miR-6783-5p, hsa-miR-6793-5p, hsa-miR-6807-5p, hsa-miR-6822-3p, hsa-miR-6824-3p, hsa-miR-6824-5p, hsa-miR-6825-5p, hsa-miR-6827-3p, hsa-miR-6828-5p, hsa-miR-6838-5p, hsa-miR-6839-3p, hsa-miR-6840-5p, hsa-miR-6849-3p, hsa-miR-6849-5p, hsa-miR-6870-5p, hsa-miR-6875-3p, hsa-miR-6885-3p, hsa-miR-6888-5p, hsa-miR-6891-5p, hsa-miR-7-5p, hsa-miR-708-5p, hsa-miR-7106-5p,
hsa-miR-7111-5p, hsa-miR-7151-3p, hsa-miR-7161-3p, hsa-miR-760, hsa-miR-761, hsa-miR-765, hsa-miR-766-3p, hsa-miR-7703, hsa-miR-7856-5p, hsa-miR-7978, hsa-miR-8057, hsa-miR-8063, hsa-miR-8073, hsa-miR-8087, hsa-miR-8485, hsa-miR-876-3p, hsa-miR-876-5p, hsa-miR-877-5p, hsa-miR-9-5p, hsa-miR-924, hsa-miR-92a-1-5p, hsa-miR-92a-2-5p, hsa-miR-92a-3p, hsa-miR-93-5p, hsa-miR-98-5p,
hsa-miR-99a-5p, hsa-miR-99b-5p
